Gene set: PMC4675970-srep17957-s4.xls-Sheet1-FCD5 Down
Species: Homo sapiens
Database: Enrichr library Rummagene signatures
Study: PMC4675970
Set type: gene sets mined from supplementary tables of open-access papers
Resource: https://rummagene.com/

Labelled down (1171):
CXCR4, SATB1, EMC8, RIT1, CCDC6, STC1, PPP1R3C, DLL1, SPRY1, SYS1, HNRNPCL1, ZSCAN18, ILKAP, LFNG, HBB, SAMD5, NMU, RETREG1, SGPL1, YPEL5, HIPK1, L3MBTL4, STRN, IER5, KCNC3,
MTF1, CFAP300, AHNAK, ACTN1, CSH2, TAGAP, VIRMA, UGT2A3, DNMBP, KCNH6, FOXK1, SDHB, RAB21, RMND5A, GYPE, NIBAN3, DIPK1B, RCN2, KCNK7, ENY2, GALR3, DNM2, MTSS2, KCNRG, HNRNPDL,
NPHP1, SGSH, CFTR, HELQ, KLF4, HIPK3, AAGAB, FCRL1, KCNH8, EFNA1, GCNT1, ZC3H12A, FMN2, WDR26, TCF25, JOSD1, RFFL, FOXP4, TCEA2, TNFRSF10D, TNFRSF10C, CCR7, DNAI2, LONRF3, CD74,
ABCB4, DYNLT3, DTX4, MAX, PPM1A, FAM167A, HNRNPD, CD28, ARAF, CLVS2, BLOC1S2, MTPAP, FGF18, CLEC4A, IRF8, CNTNAP3C, PTBP2, LRRFIP1, TANK, SOCS5, DNAJA1, IP6K1, CD55, PSMD11, AKIRIN1,
TSPYL6, ICOSLG, KAT6A, APBB2, NIPAL4, ZBTB43, LCE1B, NUCKS1, SLC2A14, DDX3X, APOE, ZG16B, TRPS1, MCF2L, CMTM3, PANK2, SSX1, RGS2, DPH3, CFAP126, CNST, BHLHE40, ESYT2, RNASEH1, VCPKMT,
TATDN3, TMEM131L, FOXP1, NAAA, PHLDA1, SNX9, IRF2BPL, SQLE, TCAF2, ATG14, IQSEC3, ZNF597, CHD1, HNRNPU, MEGF6, TAF5L, NRXN2, DUSP10, DDX19B, FCRL2, MEF2A, CTDSPL2, ZFP36L2, HAPLN1, SLC75A1,
TNFRSF21, GNA13, RHBDD2, MYOZ3, NR4A1, MAPK1IP1L, FNDC11, IKZF1, FYTTD1, CNOT8, SETD2, METTL16, ZNF746, ETV3, RGCC, PLK2, KDM7A, RIN3, ARHGAP29, METRNL, CYP2C19, SERPINE1, DDX47, MMD, TFE3,
FBXO42, NGDN, SEC22C, TSPYL4, LCE1E, HGSNAT, ZNF326, CFAP61, SCN9A, C2CD3, BTBD9, CBLL2, RELB, EEF1A1, GPR132, KRT222, EFR3B, SZRD1, NSF, TENT5A, B4GALT5, ULBP2, EFNA2, CAMTA1, LYSMD2,
MGAT4A, DDX50, SLC49A4, EPHA7, ABHD13, NDE1, TRIR, GPC4, ARID4A, RCAN3, ADNP2, GIMAP7, UBXN6, IL17D, MTMR10, LOXL2, PPP4R3A, STK35, SPIB, LPIN2, ITPR1, TRPM6, S1PR1, MED13, HECA,
MYSM1, B3GNT7, ADGRD1, LDLRAD4, IL7R, FTH1, RNF125, ETNPPL, UCKL1, ITGB1, ELF2, CDKN1A, RBM33, HNRNPCL4, PABPC3, FRMD3, PARP8, CLXN, ANXA1, DICER1, ZNF317, CA2, ARPP19, CDH7, GABARAPL3,
PPP2CA, TRAK1, DCP2, PRPF18, RBMS2, RAB11A, POLR2A, SMCR8, CDC14A, PRNP, PNLIPRP2, RGS16, CSHL1, VEZF1, SSX9P, NFKB1, DPH3P1, PPM1L, RAB8B, CD5, PRR7, TSC22D3, MAGEE1, CCDC93, CD80,
SSX6P, SSH2, AR, IRF2BP2, ICOS, CCDC127, CRAMP1, CD37, LAIR2, S100A13, MED23, SOFU1, NUP88, OSBPL8, YME1L1, KLHL24, RNF10, SP3, WHAMM, NADSYN1, PHC3, USP51, STIM2, SNTG2, CEMIP2,
ARID4B, BCL2, SPOCK2, STK16, EID3, CASZ1, PCSK2, NRARP, STEEP1, NUP98, L3MBTL3, DISC1, MAP9, MPHOSPH6, CREM, RRAS2, TTC7A, WIPF1, WDR20, ULBP3, WDR86, FOS, KIF13A, OGFRL1, ANGPT1,
DNAL1, CCDC169, KCNJ8, ITGB6, PPIL6, TLN1, KLF2, MYLIP, CSRNP1, MAL, SYNJ2, RGS1, CYP2U1, CHMP1B, CWF19L1, CCSER2, RASSF5, NINJ1, SNX2, GTF3C4, CDKN2D, SMAD7, TAPT1, HAVCR2, RASSF3,
ZNF853, MMP28, KIF16B, KCNG1, UBE2I, KRT77, CD200, QTRT2, LRATD2, WDR35, SAMD8, POLR1H, APPL2, MAL2, BCL11B, NGEF, SIN3A, URB2, DUSP1, SRSF8, CRY2, BRD7, SEMA7A, APLP2, CYLD,
IL1R1, RNMT, MALL, ABCA1, EIF1B, CDS2, SESTD1, TNNT3, ARSI, TAOK2, ADPRM, PTP4A1, FEM1B, ZNF462, BAG5, SSX2, ZEB1, SPON1, TLR2, NHLH2, CASD1, SMG6, TSPYL1, DLGAP3, GPRASP1,
NKX3-1, GIMAP1, LYZ, ZBTB18, GIMAP5, TPSB2, FSIP1, SLC17A4, JHY, FEZF2, RPAIN, TMEM151B, FAM117B, NALCN, RAB18, NDUFA10, MATN1, RAB11FIP1, KRT7, RAB11FIP4, SSX4, ZNF324B, RASGEF1B, NRIP1, SAP30L,
AP1S3, ACSM3, BEX2, TMEM183BP, TP53BP2, ANK2, SRSF11, SLMAP, TUBA1A, SH2D1A, ADARB1, SLC9A7, ARL14, SLC13A3, NAMPT, PARD3B, NFKBID, AGBL4, MYADM, CXCL5, CD247, ARHGEF7, CDADC1, FBXL2, TMEM63B,
GABARAPL1, PITPNM2, CHRNB3, NELL2, TSC22D2, ADIG, TBC1D22B, MKNK2, MAML3, MMAA, TYW5, DUSP8, INO80D, LCN15, TAB3, CR1, KDM4B, LARGE1, HSPA14, CRIP2, FYN, OPA1, EIF4G3, SENP6, LMNA,
CFAP45, BTBD2, BST1, HMX1, JUNB, NSUN7, AFF4, SKP1, EPHA6, HSPA9, MOB4, IL6, FOSB, NCKAP5L, RIOK1, CNTNAP3B, PBXIP1, NCAM2, TRIM23, SLC38A11, NR4A3, DHX9, SPOPL, POSTN, LAIR1,
USP27X, FAAP20, AKT2, FLACC1, YBX3, SEC61A2, CD8B2, GHSR, RNF144B, AHR, CYP3A43, CNPY3, BEX1, SMARCD3, ZCCHC2, PABPC1, PHLPP2, FRS2, ABCB1, SEPSECS, CD22, MOK, SQSTM1, TGM2, GEM,
BAIAP3, RSF1, CDK5R1, STARD10, B9D2, CGRRF1, GNA12, NXT1, NAF1, GCNT2, SLC25A33, SYPL1, PELI2, ELK4, ARHGAP24, TRABD2B, GDAP1, HS3ST5, TECTA, GLRA3, DCTN4, SPRING1, SNIP1, GH1, CYTH3,
ANKLE2, CRTC2, LCE1C, TGIF1, GUCY1A1, CD83, ATXN7, HERC6, WFDC9, RYK, BLK, FAF1, PIK3CA, RCHY1, PDZD8, AP4S1, SPATA31E1, NRTN, CACHD1, CBLL1, PPP1R15A, NAP1L1, EDRF1, SPECC1, TEX15,
KIF1A, OSM, REL, RAB3C, ARG1, FIP1L1, EXOSC6, NDUFA7, KIAA1217, IFRD1, TIFAB, AGFG1, LSAMP, SLC2A3, SIAH1, NMT2, ZBTB24, DENND4A, TP63, H3-3A, YTHDC1, PYGM, ELOVL5, N4BP2L1, BLTP1,
TMEM67, QKI, UBE2B, PER2, PGAP1, VSTM2A, RBM38, DOP1B, LTA, IGFBP1, PELI1, MTUS2, DLG2, OFD1, PPP4R3B, ARRDC4, MLF1, CXXC4, RBBP6, CCND3, CLEC11A, CD3D, TMEM231, EGR4, SLC9A8,
TERF2, MYO15B, PRR5L, GCM1, MAFG, NFATC1, HES1, PMAIP1, SKIL, IRS2, HLA-DMB, SLC22A5, CNR1, FOXP2, CALHM6, FMNL1, PRKCE, CCNL1, KIF9, TMEM174, CNOT9, R3HCC1L, GNL1, FYB1, LYN,
TSC22D1, NR4A2, RADIL, LARGE2, PIGA, LPGAT1, SIPA1L1, RRP7BP, KLF3, SDK1, PEX7, TMEM185B, FARP2, GPR4, ZBTB16, SART3, IL1RAP, ZNF777, ZNF880, PLA2G3, RPRD2, SMARCA4, UBXN1, SSX5, ATOH7,
SCML4, FBRSL1, MFN2, DCAF8, PRMT8, ATP11A, OBI1, DDX3Y, ANKS1B, HHEX, DCTN2, SOX4, GNAS, DDX21, GAS7, BCL10, CCNK, TNRC18, SGMS2, NRXN3, EIF1, GADD45B, KCTD10, BACH2, ITK,
PDCD4, PATE1, CCNT2, SNRNP200, PCDH10, MECOM, CA14, FLT3LG, AKAP8L, ARMC8, SREK1, GTF2H5, PWWP2B, ATAD2B, JUN, SOS2, WDFY2, ZNF689, WTAP, HIVEP1, TP53I11, CHPT1, SESN3, SNX8, VAMP2,
PRKCH, ABHD17B, KLHL2, MAK, SLK, RREB1, ZNF821, SRMS, TCP11L2, ULBP1, KDM2B, IVNS1ABP, ACTR3, PER1, DSG3, LAMP1, CFAP410, CNOT4, ZNF324, DSTYK, RBP2, HBD, DIRAS1, CDC42, PAFAH1B2,
WDR48, IFI44L, BTF3L4, TGFB1, RC3H2, NDUFAF5, LPCAT3, SFN, AGAP3, SMAD3, MAPK8IP3, MVB12B, SON, ZNF639, ZCCHC12, USF3, EIF4A2, ARL4C, SNRK, FGF9, ERGIC1, KLHL18, ATP10A, SSBP2, NOL6,
SSX2B, NR1D2, MED26, CCL28, FFAR1, KRAS, DYRK2, CR1L, TCAF2C, MSH6, ZCWPW1, TUBB2A, SLC39A5, FAM24B, RLIM, IFT22, RPL27A, SSX8P, RAP2C, ZBED4, PLK3, RRM2B, ARF6, AKAP7, SRSF3,
SYNE1, FAM20C, ROCK1, ZC3HAV1, CUL4A, AFF3, ZNF516, SMURF1, GYPB, RRP7A, RGS7, IFNGR1, RPS21, PLEKHA1, ATXN7L1, IL12A, AREL1, ZCCHC10, JADE1, CD8A, DENND5A, DHX40, ABTB3, ZNF329, ZNF397,
TAMALIN, SLC4A5, PERP, GNAL, SLC3A1, TMX4, UBE4B, ADH4, COL1A1, DIPK2A, CTBP1, CD69, DCUN1D1, DTX3, ZFP82, PIK3IP1, SNX29, SMIM24, ZBTB44, CBLB, FRMD8, REM2, NUB1, SSX4B, GATA4,
ENAH, ABR, EPPK1, GNG2, EPB41L5, PRXL2C, IFIT2, SSX7, GFER, CYP3A5, RRN3P2, OR2K2, RIPOR1, NSUN3, ARRDC2, RARA, SPACDR, PATJ, MTMR12, TNFRSF10B, USP15, SIK3, SF1, CSH1, MPP7,
PURB, HSPD1, IDS, ANKRD13C, H3-5, TAF10, CFAP210, LATS1, LPAR2, TREML1, ZNF24, CLU, VAV3, MSTN, ITCH, TMBIM1, EFCAB3, FAM24A, SCTR, PPIA, RPGR, ACACB, NFIX, RELA, EZR,
CCDC141, RNF41, CNPPD1, DUSP2, HNRNPC, NAA15, CHML, P2RY14, GFM1, EGR1, TNFRSF10A, ZNF667, PAWR, OR51I2, ACVR1B, TRAF4, GLUL, PTGS1, RHOG, EPHA4, SORD, SBK1, GYPA, ABHD12B, GABPB1,
KLF11, KBTBD11, G3BP2, ZBTB10, PLAAT1, RBMS1, ATP2B1, EPHB2, PATL1, HERC3, FBXL14, EFCAB6, LRRC8A, DNAH14, ZBTB7A, PLEKHA2, IFI44, SMAD4, DNAJA4, LRRN3, TUNAR, CFAP20, SLC9A1, ZNF703, RBM48,
EPSTI1, NRP2, PHF20, USP7, TMEM183A, TEX35, CYTH1, PLPPR1, CYP2C18, IL13RA1, POLR2M, GH2, SPATA2, ARHGAP33, NFKB2, EFHD2, CD1D, AMBRA1, SPTLC2, SLC44A2, RAB22A, FOSL2, ING5, GALNT6, KDM6B,
CIRBP, GPATCH3, CCT6B, BBIP1, DOCK6, ARHGAP32, CALD1, JUND, CXCL16, CACNA1G, NCAPH2, KLK12, TANC2, PPTC7, ARMCX4, CUL1, UBAP2L, MPDZ, SH2B3, TPM3, RUFY2, GP2, CHD7, DYNLL2, OSGIN2,
UPB1, CD8B, ZNHIT6, LONRF2, CALM1, FAM76A, RHEB, OPN1SW, KBTBD2, MUC13, RASGRP2, VPS13D, RPL7, MYNN, LRAT, JMJD1C, AREG, TNFAIP3, FAM241A, CAMK2B, SPATA18, RRP1B, SLC6A6, ZXDC, SLC1A6,
TRA2A, NFKBIA, ARHGEF40, SLC5A12, ACTR2, PLCH1, UBALD2, HOMER3, LZTS3, HS3ST3B1, TGFBR2, ABCC3, NFKBIE, PATZ1, KDR, RRN3, MTRFR, IQCN, ESAM, PCM1, TET3, BAG4, CRACDL, NNMT, PTK2,
INPP5D, MECP2, ARL4A, LCOR, DNAJC27, ZNF426, BRAF, EGFLAM, CYP2C9, POLR1F, SLC22A7, RGL3, GABRA4, AUTS2, UBR4, EEF1A1P5, PDE4B, OGA, CNTNAP3, PPIL4, UST, TP53BP1, PNO1, ATF3, NDUFAF8,
KLF6, PITHD1, SP1, TRAT1, GALNTL6, ZCCHC18, CXCR5, USP30, TSPOAP1, NT5E, TNFRSF25, KLHL20, GAPVD1, EPB41L4B, IKZF5, IRAK2, PRDM4, RPL15, PIP4P1, BCL2A1, TRPM7, TPSAB1, NFKBIB, DYNC2H1, TNKS2,
DPP4, SLC26A3, BLTP3B, ZDHHC23, PCIF1, MTPN, ID1, IFT57, CLTA, BTG1, FAM169A, CNN3, CHST10, CDC42SE1, PI4K2A, RIPK2, BNIP1, RCC1L, FRMD8P1, DENND11, DDX20, BICC1, HNRNPCL2, MTSS1, TLE1,
SSX3, IGFBPL1, PCBP2, SNX29P2, LCP2, KIF5C, RABEP1, COX4I1, RALGAPA1, CD3E, IFIH1, RPL13, H2AP, BTNL9, SNN, ABCG1, PDE3A, QRICH1, CUL2, RSBN1, MIDN, FBXO21, SPINT2, HBP1, CXCL6,
TCAP, NIM1K, FCER2, TLN2, TTF1, PDE2A, FKRP, ERF, PSPC1, DNAJB1, EML4, MGAT5, RHOBTB1, MTMR6, TBX1, TH, CNFN, ARMH1, AMIGO1, ARIH1, RPL35A
